combined oxidative phosphorylation deficiency 33
Mus musculus, Alliance of Genome Resources disease annotations

A combined oxidative phosphorylation deficiency that has material basis in homozygous or compound heterozygous mutation in the C1QBP gene on chromosome 17p13.2.

Identifier: DOID:0111495
Synonyms: C1QBP-related condition; COXPD33
Parent terms: is a autosomal recessive disease; is a combined oxidative phosphorylation deficiency
Evidence codes: IEA electronic annotation

Associated genes (1):
- C1qbp (complement component 1, q subcomponent binding protein): implicated via orthology, IEA based on C1QBP (Hsa)
